GO term: exon-exon junction complex disassembly
Species: Homo sapiens
Database: Gene Ontology annotations
Description: The disaggregation of an exon-exon junction complex into its constituent components.
Identifier: GO:1903259
Synonyms: EJC disassembly
Parent terms: is a protein-containing complex disassembly
Aspect: biological process
Evidence codes: IBA biological aspect of ancestor; IDA direct assay; IEA electronic annotation

Genes annotated directly (1):
- PYM1 (PYM1 exon junction complex associated factor): involved in, IDA PMID:19410547; IEA; IBA
